Organism: Mus musculus
Source: miEAA, miRTarBase mature

microRNAs (7):
- mmu-miR-1954
- mmu-miR-1960
- mmu-miR-302c-3p
- mmu-miR-329-3p
- mmu-miR-346-5p
- mmu-miR-362-3p
- mmu-miR-466i-3p

microRNA set: Desi2
